Organism: Homo sapiens
Source: Enrichr library Virus-Host PPI P-HIPSTer 2020
Set type: human proteins that interact, or are predicted to interact, with a virus or viral protein
Resource: http://phipster.org/

Genes (29):
ATM BRCA1 CD8A CTNNB1 ELAVL1 ESR1 GRB2 ITGA4 MDM2 NPM1 RAD23B SFN SQSTM1 SRC STAT1 STAT3 SUMO1 TAP2 TERF2 TK1 TRIM28 VCAM1 VCP YWHAB YWHAE
YWHAG YWHAH YWHAQ YWHAZ

Gene set: Human papillomavirus 117 E1
